# hsa05213 Endometrial cancer

Organism: Homo sapiens
Source: miEAA, miRWalk Pathways mature

microRNAs (173):
hsa-miR-29a-3p, hsa-miR-769-3p, hsa-miR-143-3p, hsa-miR-34b-3p, hsa-miR-423-3p, hsa-miR-608, hsa-miR-335-5p, hsa-miR-15a-5p, hsa-miR-302c-3p, hsa-miR-449a, hsa-miR-93-5p, hsa-miR-376a-3p, hsa-miR-16-5p, hsa-miR-28-5p, hsa-miR-429, hsa-miR-182-5p, hsa-miR-149-3p, hsa-miR-320c, hsa-miR-497-5p, hsa-miR-18a-3p, hsa-miR-138-5p, hsa-miR-542-3p, hsa-miR-1296-5p, hsa-miR-148a-3p, hsa-miR-197-3p,
hsa-miR-217-5p, hsa-miR-135a-5p, hsa-miR-331-3p, hsa-mir-106a, hsa-miR-146a-5p, hsa-miR-454-3p, hsa-miR-148b-3p, hsa-miR-135b-5p, hsa-miR-124-3p, hsa-miR-326, hsa-let-7c-5p, hsa-miR-34c-5p, hsa-miR-30d-5p, hsa-miR-181a-5p, hsa-miR-191-5p, hsa-miR-22-3p, hsa-miR-149-5p, hsa-miR-125a-5p, hsa-miR-155-5p, hsa-miR-215-5p, hsa-miR-365a-3p, hsa-miR-141-3p, hsa-miR-378a-5p, hsa-miR-19a-3p, hsa-miR-93-3p,
hsa-miR-195-5p, hsa-miR-19b-1-5p, hsa-miR-133a-3p, hsa-miR-766-3p, hsa-miR-320a-3p, hsa-miR-19b-3p, hsa-miR-423-5p, hsa-miR-7-5p, hsa-miR-30c-5p, hsa-let-7c, hsa-miR-302b-3p, hsa-miR-10b-5p, hsa-miR-126-3p, hsa-miR-210-3p, hsa-miR-708-5p, hsa-miR-625-5p, hsa-miR-199b-5p, hsa-miR-615-3p, hsa-miR-424-5p, hsa-miR-451a, hsa-miR-378a-3p, hsa-miR-18a-5p, hsa-miR-181b-5p, hsa-miR-519c-3p, hsa-miR-200a-3p,
hsa-miR-433-3p, hsa-miR-24-3p, hsa-miR-216a-5p, hsa-let-7g-5p, hsa-miR-200b-3p, hsa-miR-324-5p, hsa-miR-31-5p, hsa-miR-485-5p, hsa-miR-559, hsa-miR-205-5p, hsa-miR-184, hsa-let-7f-5p, hsa-miR-622, hsa-miR-98-5p, hsa-miR-199a-3p, hsa-miR-380-5p, hsa-miR-519d-3p, hsa-miR-214-3p, hsa-miR-26a-5p, hsa-miR-186-5p, hsa-miR-17-5p, hsa-miR-23b-3p, hsa-miR-146b-5p, hsa-miR-346, hsa-miR-122-5p,
hsa-miR-449c-5p, hsa-miR-107, hsa-miR-29c-3p, hsa-miR-532-3p, hsa-miR-199a-5p, hsa-miR-548d-3p, hsa-miR-183-5p, hsa-miR-483-5p, hsa-miR-27a-3p, hsa-miR-296-5p, hsa-miR-222-3p, hsa-miR-374b-5p, hsa-miR-1226-3p, hsa-miR-520b-3p, hsa-let-7a-5p, hsa-miR-302a-3p, hsa-miR-103a-3p, hsa-miR-338-3p, hsa-miR-1-3p, hsa-miR-92a-3p, hsa-miR-34b-5p, hsa-miR-877-3p, hsa-miR-20a-5p, hsa-miR-26b-5p, hsa-miR-10a-5p,
hsa-miR-320b, hsa-miR-23a-3p, hsa-miR-15b-5p, hsa-miR-1285-3p, hsa-miR-193b-3p, hsa-miR-504-5p, hsa-miR-330-5p, hsa-miR-744-5p, hsa-miR-34a-5p, hsa-miR-144-3p, hsa-miR-221-3p, hsa-miR-296-3p, hsa-miR-494-3p, hsa-miR-29b-3p, hsa-miR-519a-3p, hsa-miR-106b-5p, hsa-miR-100-5p, hsa-miR-542-5p, hsa-miR-21-5p, hsa-miR-605-5p, hsa-miR-101-3p, hsa-miR-25-3p, hsa-miR-145-5p, hsa-miR-150-5p, hsa-miR-16-1-3p,
hsa-miR-196a-5p, hsa-miR-769-5p, hsa-miR-301b-3p, hsa-miR-181d-5p, hsa-miR-125b-5p, hsa-mir-106b, hsa-let-7b, hsa-miR-302d-3p, hsa-miR-192-5p, hsa-miR-96-5p, hsa-miR-181c-5p, hsa-miR-133b, hsa-miR-30a-5p, hsa-miR-9-5p, hsa-miR-612, hsa-let-7b-5p, hsa-miR-200c-3p, hsa-miR-425-5p, hsa-miR-92b-3p, hsa-miR-503-5p, hsa-miR-128-3p, hsa-miR-484, hsa-miR-185-5p
